INPP5K (Homo sapiens): relations recorded in curated interaction databases

INPP5K interacts with AAMP (IntAct/BioGRID) [PMID 26186194, 28514442, 33961781]; ABHD10 (IntAct/BioGRID) [PMID 28514442, 33961781]; ANXA7 (IntAct/BioGRID) [PMID 21900206]; ARL6IP1 (IntAct/BioGRID/HPRD) [PMID 16189514, 29892012, 32296183]; ARL8B (BioGRID) [PMID 28325809]; ATP5PF (IntAct/BioGRID) [PMID 32296183]; BCAR1 (IntAct) [PMID 28007913]; BDNF (IntAct/BioGRID) [PMID 21988832]; BRPF3 (BioGRID) [PMID 31753913]; C1orf131 (IntAct/BioGRID) [PMID 28514442]; CDKN1A (IntAct/BioGRID) [PMID 21900206]; CFTR (IntAct) [PMID 26618866]; CPTP (IntAct/BioGRID) [PMID 21988832]; DCD (IntAct) [PMID 17353931]; DOCK1 (BioGRID) [PMID 33961781]; EGLN3 (BioGRID) [PMID 26972000]; EPPK1 (IntAct) [PMID 17353931]; FADS6 (IntAct/BioGRID) [PMID 32296183]; FAM20C (BioGRID) [PMID 32149426]; FATE1 (IntAct/BioGRID) [PMID 25416956, 29892012, 32296183]; FBXL19 (BioGRID) [PMID 33961781]; FBXO7 (BioGRID) [PMID 27503909]; GAN (BioGRID) [PMID 33961781]; GART (IntAct/BioGRID) [PMID 28514442, 33961781, 35271311]; GOLT1B (IntAct/BioGRID) [PMID 32296183].
INPP5K interacts with GPHA2 (BioGRID) [PMID 26186194]; HIF1AN (BioGRID) [PMID 26972000]; HMOX2 (IntAct/BioGRID) [PMID 21900206]; HSCB (IntAct/BioGRID) [PMID 28380382]; HSPB1 (IntAct/BioGRID) [PMID 25277244]; HSPD1 (BioGRID) [PMID 35271311]; KATNA1 (IntAct/BioGRID) [PMID 28514442, 33961781]; KIF14 (BioGRID) [PMID 31586073]; KLK6 (IntAct) [PMID 32814053]; KRT31 (IntAct/BioGRID) [PMID 25416956, 32296183, 33961781]; KRT33B (BioGRID) [PMID 33961781]; LNX1 (IntAct) [PMID 16002321]; MAD2L1BP (IntAct/BioGRID) [PMID 25416956, 28514442, 29892012, 32296183, 33961781]; MDC1 (BioGRID) [PMID 33961781]; MOV10 (BioGRID) [PMID 22658674]; MTG2 (BioGRID) [PMID 33961781]; NCOR2 (BioGRID) [PMID 11509665]; NECTIN3 (IntAct/BioGRID) [PMID 26186194, 28514442, 33961781]; NTAQ1 (IntAct/BioGRID) [PMID 28514442]; NXF1 (BioGRID) [PMID 22658674]; P4HA1 (BioGRID) [PMID 33961781]; PBX3 (IntAct/BioGRID) [PMID 32296183]; PDXDC1 (IntAct) [PMID 17353931]; PES1 (IntAct/BioGRID) [PMID 28514442, 33961781]; PFDN1 (IntAct/BioGRID) [PMID 21900206].
INPP5K interacts with PRKN (BioGRID) [PMID 35256949]; PROSER2 (IntAct/BioGRID) [PMID 28514442, 33961781]; PYGM (IntAct) [PMID 17353931]; RFX1 (IntAct/BioGRID) [PMID 28514442, 33961781]; RFX3 (BioGRID) [PMID 33961781]; RIPK3 (BioGRID) [PMID 21903422]; RPL10 (BioGRID) [PMID 33961781]; SFT2D2 (IntAct/BioGRID) [PMID 32296183]; SMN1 (IntAct/BioGRID) [PMID 21900206]; SMN2 (IntAct/BioGRID) [PMID 21900206]; SNX6 (BioGRID) [PMID 33961781]; TANK (IntAct/BioGRID) [PMID 21988832]; TK1 (IntAct/BioGRID) [PMID 21900206]; TNFRSF10D (IntAct/BioGRID) [PMID 32296183]; TNKS (IntAct/BioGRID) [PMID 35044719]; TTR (IntAct/BioGRID) [PMID 21900206]; UBB (IntAct/BioGRID) [PMID 28514442, 33961781]; USP47 (IntAct/BioGRID) [PMID 28514442, 33961781].
INPP5K is in a complex with CCNT1 (CORUM) [PMID 15546612]; CDK7 (CORUM) [PMID 15546612]; CDK8 (CORUM) [PMID 15546612]; CDK9 (CORUM) [PMID 15546612]; EP300 (CORUM) [PMID 15546612]; MAML1 (CORUM) [PMID 15546612]; MED1 (CORUM) [PMID 15546612]; NOTCH1 (CORUM) [PMID 15546612]; POLR2A (CORUM) [PMID 15546612]; RBPJ (CORUM) [PMID 15546612]; SUPT16H (CORUM) [PMID 15546612]; SUPT6H (CORUM) [PMID 15546612].